microRNA set: acetylcholine-gated channel complex (GO:0005892)
Species: Mus musculus
Database: miEAA, GO Annotations indirect mature

microRNAs (82):
- mmu-miR-105
- mmu-miR-1187
- mmu-miR-122-5p
- mmu-miR-125b-2-3p
- mmu-miR-128-3p
- mmu-miR-129-5p
- mmu-miR-130a-3p
- mmu-miR-130b-3p
- mmu-miR-139-5p
- mmu-miR-140-5p
- mmu-miR-145a-5p
- mmu-miR-148a-3p
- mmu-miR-148b-3p
- mmu-miR-150-5p
- mmu-miR-152-3p
- mmu-miR-155-5p
- mmu-miR-17-5p
- mmu-miR-1927
- mmu-miR-194-5p
- mmu-miR-1958
- mmu-miR-1971
- mmu-miR-1981-5p
- mmu-miR-19a-3p
- mmu-miR-19b-3p
- mmu-miR-24-3p
- mmu-miR-291a-3p
- mmu-miR-294-3p
- mmu-miR-295-3p
- mmu-miR-301a-3p
- mmu-miR-301b-3p
- mmu-miR-302a-3p
- mmu-miR-302b-3p
- mmu-miR-302d-3p
- mmu-miR-3067-5p
- mmu-miR-3069-5p
- mmu-miR-3087-3p
- mmu-miR-3089-5p
- mmu-miR-3106-5p
- mmu-miR-3110-5p
- mmu-miR-324-3p
- mmu-miR-329-3p
- mmu-miR-344-3p
- mmu-miR-344c-3p
- mmu-miR-3470b
- mmu-miR-3471
- mmu-miR-3473c
- mmu-miR-3475-3p
- mmu-miR-362-3p
- mmu-miR-3961
- mmu-miR-466a-5p
- mmu-miR-466d-5p
- mmu-miR-466e-5p
- mmu-miR-466f-3p
- mmu-miR-466h-5p
- mmu-miR-466i-3p
- mmu-miR-466i-5p
- mmu-miR-466j
- mmu-miR-466k
- mmu-miR-466l-5p
- mmu-miR-466m-5p
- mmu-miR-466n-5p
- mmu-miR-466p-5p
- mmu-miR-466q
- mmu-miR-467f
- mmu-miR-493-3p
- mmu-miR-494-3p
- mmu-miR-509-5p
- mmu-miR-5114
- mmu-miR-5125
- mmu-miR-5127
- mmu-miR-5133
- mmu-miR-5134-5p
- mmu-miR-546
- mmu-miR-669c-3p
- mmu-miR-669m-5p
- mmu-miR-672-3p
- mmu-miR-684
- mmu-miR-710
- mmu-miR-7b-5p
- mmu-miR-876-3p
- mmu-miR-878-5p
- mmu-miR-881-3p
